Signature: Lymphoma_Mahadevan05_21genes_B-non-Hodgkin'sLymphomavsNormalLymphnode
Species: Homo sapiens
Database: GeneSigDB
Description: Table 2b. Highly overexpressed genes in DLBCL compared with normal peripheral blood B cells or lymph node: B-non-Hodgkin?s lymphoma vs normal lymph node: top increases
Tissue: Lymphoma
Study organism: Human
Platform: affy_U133A_2
Source paper: PMID 16373702, Table2b1

Genes (16):
PSMB8, MAP4K1, CD79B, RAC2, NCF1, BCL2A1, UBD, PTPRCAP, VNN1, JCHAIN, CCL18, CORO1A, POU2AF1, LYZ, PPP1R16B, CCL5
